Relations of Homo sapiens L1CAM in curated interaction databases, through Pathway Commons

L1CAM interacts with ANK1 (HPRD) [PMID 11222639]; ANK2 (BIND/HPRD) [PMID 9638342, 9832558, 15647482]; AP2A1 (BioGRID) [PMID 12942088]; AP2M1 (BIND) [PMID 15647482]; APBB1 (IntAct) [PMID 24284412]; ATP2B4 (BIND) [PMID 9638342]; BTNL2 (BioGRID) [PMID 33961781]; CANX (BioGRID) [PMID 22222883]; CBLN4 (BioGRID) [PMID 33961781]; CD9 (IntAct) [PMID 26686862]; CNTN1 (HPRD) [PMID 7595520]; CNTN2 (BIND/BioGRID/HPRD) [PMID 9837910, 12139915]; CSNK2A1 (HPRD) [PMID 8592152]; CTSE (BioGRID) [PMID 33961781]; DGUOK (IntAct/BioGRID) [PMID 26186194, 28514442, 33961781]; DNAAF2 (IntAct/BioGRID) [PMID 26186194, 28514442, 33961781]; EGFR (BioGRID) [PMID 22815787]; EMC1 (BioGRID) [PMID 27342126]; EMC2 (BioGRID) [PMID 27342126]; ERBB2 (BioGRID) [PMID 22815787]; ERBB3 (BioGRID) [PMID 22815787]; EZR (BIND/BioGRID/HPRD) [PMID 12070130, 15647482, 22846990]; FBXO2 (BioGRID) [PMID 33961781]; FBXO6 (BioGRID) [PMID 22268729]; FGFR1 (BioGRID) [PMID 18222703, 23212305].
L1CAM interacts with GPM6A (BioGRID) [PMID 33961781]; HAX1 (IntAct/BioGRID) [PMID 26186194, 28514442, 33961781]; HULC (BioGRID) [PMID 32572027]; ITGA5 (BioGRID/HPRD) [PMID 10871287]; ITGAV (BioGRID/HPRD) [PMID 10871287]; LGALS1 (BioGRID) [PMID 33961781]; LINC00839 (BioGRID) [PMID 30631154]; MAPT (IntAct) [PMID 35063084]; MSN (HPRD) [PMID 12070130]; NCAM1 (HPRD) [PMID 10611478]; NCAN (BioGRID/HPRD) [PMID 7513709]; NPC1 (BioGRID) [PMID 33144569]; NRP1 (BioGRID) [PMID 16377081, 25315821]; NRP2 (BioGRID) [PMID 25315821]; NTRK1 (BioGRID) [PMID 25921289]; NUFIP1 (IntAct/BioGRID) [PMID 26186194, 28514442, 33961781]; NUMB (BioGRID/HPRD) [PMID 12942088]; PEA15 (IntAct/BioGRID/HPRD) [PMID 16169070]; PLXNA1 (BioGRID) [PMID 25315821]; PLXNB1 (BioGRID) [PMID 25315821]; PRNP (IntAct/BioGRID/HPRD) [PMID 15146195, 29791485]; PTCH1 (BioGRID) [PMID 33961781]; RABGEF1 (BioGRID) [PMID 23048039]; RANBP9 (BIND/BioGRID/HPRD) [PMID 16000162]; RDX (HPRD) [PMID 12070130].
L1CAM interacts with RNF4 (BioGRID) [PMID 29180619]; RPS6KA1 (BIND/HPRD) [PMID 8663493]; RPS6KA2 (HPRD) [PMID 8663493]; TGOLN2 (BioGRID) [PMID 35696571]; TMEM106B (BioGRID) [PMID 33545068]; TOP3B (BioGRID) [PMID 35748872]; TRIM25 (BioGRID) [PMID 29117863]; TRIM67 (BioGRID) [PMID 36215168]; VIRMA (BioGRID) [PMID 29507755].
L1CAM is in a complex with ERBB2 (CORUM) [PMID 22815787]; ERBB3 (CORUM) [PMID 22815787].